SPOAN syndrome
Rattus norvegicus, Rat Genome Database disease ontology annotations

A neurodegenerative disease characterized by spastic paraplegia, axonal neuropathy, dysarthria, acoustic startle, and congenital optical atrophy and that has material basis in homozygous mutation in the KLC2 gene on chromosome 11q13.2.

Identifier: DOID:0060491
Synonyms: KLC2-RELATED CONDITION; spastic paraplegia, optic atrophy, and neuropathy; spastic paraplegia, optic atrophy, and neuropathy syndrome; spastic paraplegia, optic atropy, and neuropathy; spastic paraplegia, optic atropy, and neuropathy syndrome
Parent terms: is a autosomal recessive disease; is a syndrome; is a motor peripheral neuropathy; is a optic atrophy; is a paraplegia
Evidence codes: ISO sequence orthology

Genes annotated directly (1):
- Klc2 (kinesin light chain 2): ISO from CTD; ISO from OMIM; ISO from ClinVar PMID:25741868
